Phenotype: increased width of hypertrophic chondrocyte zone
Species: Mus musculus
Database: Mouse Genome Informatics, Mammalian Phenotype annotations of single-gene genotypes
Description: increased width of cartilage cell matrix layer
Identifier: MP:0003408
Parent terms: is a abnormal long bone hypertrophic chondrocyte zone

Genes whose perturbation gives this phenotype (39):
- Adam17 (a disintegrin and metallopeptidase domain 17): Adam17<tm1.1Bbl>/Adam17<tm1.1Bbl> PMID:25918388
- Tnfsf11 (tumor necrosis factor (ligand) superfamily, member 11): Tnfsf11<tm1Ywc>/Tnfsf11<tm1Ywc> PMID:10984520
- Mmp9 (matrix metallopeptidase 9): Mmp9<tm1Tvu>/Mmp9<tm1Tvu> PMID:9590175
- Ltbp3 (latent transforming growth factor beta binding protein 3): Ltbp3<tm1Bdvc>/Ltbp3<tm1Bdvc> PMID:11790802
- Runx2 (runt related transcription factor 2): Runx2<tm1Kish>/Runx2<tm1Kish> PMID:10213384
- Mir140 (microRNA 140): Mir140<tm1.1Tkob>/Mir140<tm1.1Tkob> PMID:21576357
- Smpd3 (sphingomyelin phosphodiesterase 3, neutral): Smpd3<fro>/Smpd3<fro> PMID:8456819
- Npr3 (natriuretic peptide receptor 3): Npr3<kylb>/Npr3<kylb> PMID:27959934
- Casr (calcium-sensing receptor): Casr<tm1Ces>/Casr<tm1Ces> PMID:11517179
- Pthlh (parathyroid hormone-like peptide): Pthlh<tm1Hmk>/Pthlh<tm1Hmk> PMID:11994406
- Ccn2 (cellular communication network factor 2): Ccn2<tm1Kml>/Ccn2<tm1Kml> PMID:12736220
- Csf1r (colony stimulating factor 1 receptor): Csf1r<tm1Ers>/Csf1r<tm1Ers> PMID:15312244
- Socs2 (suppressor of cytokine signaling 2): Socs2<tm1Vem>/Socs2<tm1Vem> PMID:18803233
- Galns (galactosamine (N-acetyl)-6-sulfatase): Galns<tm2(GALNS)Toma>/Galns<tm2(GALNS)Toma> PMID:16219627
- Csf1 (colony stimulating factor 1 (macrophage)): Csf1<tm1.2Sabw>/Csf1<tm1.2Sabw> PMID:21958845
- Ifitm5 (interferon induced transmembrane protein 5): Ifitm5<em1Pmof>/Ifitm5<+> PMID:29174564
- Sox9 (SRY (sex determining region Y)-box 9): Sox9<tm1Crm>/Sox9<+> PMID:11371614
- Pth (parathyroid hormone): Pth<tm1Dgo>/Pth<tm1Dgo> PMID:11994406
- Hspg2 (perlecan (heparan sulfate proteoglycan 2)): Hspg2<tm1Rdgr>/Hspg2<tm1Rdgr> PMID:17213231
- Chd4 (chromodomain helicase DNA binding protein 4): Chd4<em1Flc>/Chd4<em1Flc> PMID:37254794
- Mitf (melanogenesis associated transcription factor): Mitf<Mi-Or>/Mitf<Mi-Or> PMID:7495310
- Rgs10 (regulator of G-protein signalling 10): Rgs10<tm1Ypl>/Rgs10<tm1Ypl> PMID:17626792
- Tcirg1 (T cell, immune regulator 1, ATPase, H+ transporting, lysosomal V0 protein A3): Tcirg1<oc>/Tcirg1<oc> PMID:3976544
- Asap1 (ArfGAP with SH3 domain, ankyrin repeat and PH domain1): Asap1<Gt(RRS873)Byg>/Asap1<Gt(RRS873)Byg> PMID:31246957
- Col10a1 (collagen, type X, alpha 1): Col10a1<tm1Ksec>/Col10a1<tm1Ksec> PMID:22692895; Col10a1<tm1.1Rpbh>/Col10a1<tm1.1Rpbh> PMID:19834559; Col10a1<tm1.1Rpbh>/Col10a1<+> PMID:19834559; 2 more
- Pitx1 (paired-like homeodomain transcription factor 1): Pitx1<tm1Jdr>/Pitx1<tm1Jdr> PMID:10101115
- Acp5 (acid phosphatase 5, tartrate resistant): Acp5<tm1Ahdm>/Acp5<tm1Ahdm> PMID:8898228
- Flnb (filamin, beta): Flnb<tm1Vshn>/Flnb<tm1Vshn> PMID:24551245
- Foxc1 (forkhead box C1): Foxc1<ch>/Foxc1<ch> PMID:25808752
- Phex (phosphate regulating endopeptidase homolog, X-linked): Phex<Hyp>/? PMID:15976027; Phex<Ska1>/Phex<Ska1> PMID:12414538
- Mmp13 (matrix metallopeptidase 13): Mmp13<tm1.1Werb>/Mmp13<tm1.1Werb> PMID:15539485
- Fgf18 (fibroblast growth factor 18): Fgf18<tm1Dor>/Fgf18<tm1Dor> PMID:11937493
- Fgf21 (fibroblast growth factor 21): Fgf21<tm1Fdl>/Fgf21<tm1Fdl> PMID:22374976
- Smad3 (SMAD family member 3): Smad3<tm1Cxd>/Smad3<tm1Cxd> PMID:11285272
- Vdr (vitamin D (1,25-dihydroxyvitamin D3) receptor): Vdr<tm1Mbd>/Vdr<tm1Mbd> PMID:9275211; Vdr<tm1Tyam>/Vdr<tm1Tyam> PMID:15998839; Vdr<tm1Mbd>/Vdr<tm1Mbd> PMID:15976027
- Mmp14 (matrix metallopeptidase 14 (membrane-inserted)): Mmp14<tm1Ktry>/Mmp14<tm1Ktry> PMID:10737763
- Fgfr3 (fibroblast growth factor receptor 3): Fgfr3<tm1Dor>/Fgfr3<tm1Dor> PMID:8630492; Fgfr3<tm1Led>/Fgfr3<tm1Led> PMID:8601314; Fgfr3<tm1Dor>/Fgfr3<tm1Dor> PMID:14751559; 1 more
- Ror2 (receptor tyrosine kinase-like orphan receptor 2): Ror2<tm1Gdy>/Ror2<tm1Gdy> PMID:10700181
- Adamts10 (ADAM metallopeptidase with thrombospondin type 1 motif 10): Adamts10<em1Cbal>/Adamts10<em1Cbal> PMID:30060141
